microRNA set: ATP generation from ADP
Species: Mus musculus
Database: miEAA, miRPathDB GO Biological process mature

microRNAs (1):
mmu-miR-2861
